Organism: Homo sapiens
Source: Rat Genome Database disease ontology annotations
Evidence codes: EXP inferred from experiment; IAGP association of genotype and phenotype

Genes annotated directly (2):
- PITX2 (paired like homeodomain 2): IAGP PMID:17701896
- PRPS1 (phosphoribosyl pyrophosphate synthetase 1): EXP from CTD; IAGP from ClinVar; IAGP from OMIM; 4 more

Disease: Arts syndrome
An X-linked disease that is characterized by profound congenital sensorineural hearing impairment, early-onset hypotonia, delayed motor development, mild to moderate intellectual disability, ataxia, and increased risk of infection and has material basis in mutations of the PRPS1 gene.
Identifier: DOID:0050647
Synonyms: ARTS; fatal X-linked ataxia with deafness and loss of vision; lethal ataxia-deafness-optic atrophy; lethal ataxia with deafness and optic atrophy; MRXS18; MRXSARTS
Parent terms: is a syndromic X-linked intellectual disability; is a syndrome; is a Ataxia; is a Deaf-Blind Disorders
